Organism: Homo sapiens
Source: Harmonizome dataset HMDB Metabolites of Enzymes
Set type: metabolite
Association: protein-metabolite associations by manual literature curation
Measurement: association by literature curation

Genes (34):
- APOA1 (apolipoprotein A1)
- APOA4 (apolipoprotein A4)
- APOA5 (apolipoprotein A5)
- APOB (apolipoprotein B)
- APOC3 (apolipoprotein C3)
- APOE (apolipoprotein E)
- CD36 (CD36 molecule (CD36 blood group))
- CEL (carboxyl ester lipase)
- CES1 (carboxylesterase 1)
- CETP (cholesteryl ester transfer protein)
- CPT1A (carnitine palmitoyltransferase 1A)
- CPT1B (carnitine palmitoyltransferase 1B)
- CPT2 (carnitine palmitoyltransferase 2)
- DGAT1 (diacylglycerol O-acyltransferase 1)
- DGAT2 (diacylglycerol O-acyltransferase 2)
- LIPA (lipase A, lysosomal acid type)
- LIPC (lipase C, hepatic type)
- LIPE (lipase E, hormone sensitive type)
- LIPF (lipase F, gastric type)
- LIPG (lipase G, endothelial type)
- LPL (lipoprotein lipase)
- MGLL (monoglyceride lipase)
- MOGAT1 (monoacylglycerol O-acyltransferase 1)
- MOGAT2 (monoacylglycerol O-acyltransferase 2)
- MOGAT3 (monoacylglycerol O-acyltransferase 3)
- MTTP (microsomal triglyceride transfer protein)
- P4HB (prolyl 4-hydroxylase subunit beta)
- PLB1 (phospholipase B1)
- PNLIP (pancreatic lipase)
- PNLIPRP1 (pancreatic lipase related protein 1)
- PNLIPRP2 (pancreatic lipase related protein 2 (gene/pseudogene))
- PNPLA3 (patatin like domain 3, 1-acylglycerol-3-phosphate O-acyltransferase)
- PNPLA4 (patatin like domain 4, phospholipase and triacylglycerol lipase)
- SLC27A1 (solute carrier family 27 member 1)

Gene list: TG(20:5(5Z,8Z,11Z,14Z,17Z)/14:1(9Z)/22:6(4Z,7Z,10Z,13Z,16Z,19Z))
Link: http://www.hmdb.ca/metabolites/HMDB55715
